GO term: zinc ion transport
Species: Homo sapiens
Database: Gene Ontology annotations
Description: The directed movement of zinc (Zn II) ions into, out of or within a cell, or between cells, by means of some agent such as a transporter or pore.
Identifier: GO:0006829
Synonyms: zinc II ion transport; zinc transport
Parent terms: is a transition metal ion transport
Child terms with annotated genes: zinc ion transmembrane transport (32)
Aspect: biological process
Evidence codes: IBA biological aspect of ancestor; IDA direct assay; IEA electronic annotation; IMP mutant phenotype; ISS sequence or structural similarity; TAS traceable author statement

Genes annotated directly (13):
- SLC39A13 (solute carrier family 39 member 13): involved in, IMP PMID:23213233
- SLC30A8 (solute carrier family 30 member 8): involved in, IDA PMID:15331542
- SLC39A9 (solute carrier family 39 member 9): involved in, IEA
- SLC39A8 (solute carrier family 39 member 8): involved in, IMP PMID:12504855
- SLC39A5 (solute carrier family 39 member 5): involved in, ISS; IEA
- SLC30A1 (solute carrier family 30 member 1): involved in, IMP PMID:39422023; ISS; IEA
- SLC39A2 (solute carrier family 39 member 2): involved in, TAS PMID:10681536
- SLC30A6 (solute carrier family 30 member 6): involved in, IBA
- TRPM7 (transient receptor potential cation channel subfamily M member 7): involved in, ISS; IEA
- SLC30A9 (solute carrier family 30 member 9): involved in, IMP PMID:28334855; IEA; IBA
- SLC30A7 (solute carrier family 30 member 7): involved in, IEA
- SLC30A5 (solute carrier family 30 member 5): acts upstream of or within, IDA PMID:10330022 | involved in, IDA PMID:11937503; IEA
- MT3 (metallothionein 3): involved in, ISS; IEA

Further genes annotated to more specific terms (20):
- AP3D1 (adaptor related protein complex 3 subunit delta 1)
- SLC11A1 (solute carrier family 11 member 1)
- SLC11A2 (solute carrier family 11 member 2)
- SLC1A1 (solute carrier family 1 member 1)
- SLC30A10 (solute carrier family 30 member 10)
- SLC30A2 (solute carrier family 30 member 2)
- SLC30A3 (solute carrier family 30 member 3)
- SLC30A4 (solute carrier family 30 member 4)
- SLC39A1 (solute carrier family 39 member 1)
- SLC39A10 (solute carrier family 39 member 10)
- SLC39A11 (solute carrier family 39 member 11)
- SLC39A12 (solute carrier family 39 member 12)
- SLC39A14 (solute carrier family 39 member 14)
- SLC39A3 (solute carrier family 39 member 3)
- SLC39A4 (solute carrier family 39 member 4)
- SLC39A6 (solute carrier family 39 member 6)
- SLC39A7 (solute carrier family 39 member 7)
- TMEM163 (transmembrane protein 163)
- TRPM2 (transient receptor potential cation channel subfamily M member 2)
- TRPM3 (transient receptor potential cation channel subfamily M member 3)
